Gene list: lung cancer(DOID:1324)
Species: Caenorhabditis elegans
Database: WormEnrichr library Human Diseases from WormBase 2018
Set type: genes linked to a human disease

Genes (35):
- age-1 (Phosphatidylinositol 3-kinase age-1)
- C53B4.3 (Major facilitator superfamily (MFS) profile domain-containing protein)
- csb-1 (DNA repair and recombination protein RAD54-like)
- cyp-14A1 (CYtochrome P450 family)
- cyp-14A2 (CYtochrome P450 family)
- cyp-14A3 (CYtochrome P450 family)
- cyp-14A4 (CYtochrome P450 family)
- cyp-14A5 (CYtochrome P450 family)
- cyp-23A1 (CYtochrome P450 family)
- cyp-33A1 (CYtochrome P450 family)
- cyp-33B1 (CYtochrome P450 family)
- cyp-33C1 (CYtochrome P450 family)
- cyp-33C11 (CYtochrome P450 family)
- cyp-33C12 (CYtochrome P450 family)
- cyp-33C2 (CYtochrome P450 family)
- cyp-33C3 (CYtochrome P450 family)
- cyp-33C4 (CYtochrome P450 family)
- cyp-33C5 (CYtochrome P450 family)
- cyp-33C6 (CYtochrome P450 family)
- cyp-33C7 (CYtochrome P450 family)
- cyp-33C8 (CYtochrome P450 family)
- cyp-33C9 (CYtochrome P450 family)
- cyp-33D1 (CYtochrome P450 family)
- cyp-33D3 (CYtochrome P450 family)
- cyp-33E1 (CYtochrome P450 family)
- cyp-33E2 (CYtochrome P450 family)
- cyp-36A1 (putative cytochrome P450 CYP36A1)
- daf-9 (3-ketosteroid oxygenase;Cytochrome P450)
- F53H4.6 (DNA repair and recombination protein RAD54-like)
- let-23 (Receptor tyrosine-protein kinase let-23;receptor protein-tyrosine kinase)
- let-60 (Ras protein let-60)
- lin-45 (Raf homolog serine/threonine-protein kinase)
- paa-1 (putative serine/threonine-protein phosphatase PP2A regulatory subunit)
- pdr-1 (E3 ubiquitin-protein ligase parkin;RBR-type E3 ubiquitin transferase;Ubiquitin-like domain-containing protein)
- rsf-1 (Ras association domain-containing protein 1 homolog)
